Endometrial_Maxwell05_22genes
Homo sapiens, GeneSigDB

Table 2. Differentially expressed genes characteristic of papillary serous carcinoma

Tissue: Endometrial
Study organism: Human
Platform: Affymetrix human genome U133 (HG-U133A and HG-133B)
Source paper: PMID 15930340, Table21

Genes (12):
- CDH6 (cadherin 6)
- WNT7A (Wnt family member 7A)
- NRAD1 (non-coding RNA in the aldehyde dehydrogenase 1A pathway)
- VGLL1 (vestigial like family member 1)
- NPR1 (natriuretic peptide receptor 1)
- RASGEF1A (RasGEF domain family member 1A)
- RNF213 (ring finger protein 213)
- PTGS1 (prostaglandin-endoperoxide synthase 1)
- CDR2L (cerebellar degeneration related protein 2 like)
- FAM20A (FAM20A golgi associated secretory pathway pseudokinase)
- FGFR1 (fibroblast growth factor receptor 1)
- THRB (thyroid hormone receptor beta)
